microRNA: hsa-miR-298
Species: Homo sapiens
Database: DIANA-TarBase v9

Targets supported by Luciferase Reporter Assay (2):
BAX CDKN1A

Targets supported by PAR-CLIP (41):
- MTPN (myotrophin)
- CD276 (CD276 molecule)
- NR1D2 (nuclear receptor subfamily 1 group D member 2)
- HOXB8 (homeobox B8)
- MECP2 (methyl-CpG binding protein 2)
- AGO1 (argonaute RISC component 1)
- SETD1B (SET domain containing 1B, histone lysine methyltransferase)
- CRK (CRK proto-oncogene, adaptor protein)
- KPNA2 (karyopherin subunit alpha 2)
- LSAMP (limbic system associated membrane protein)
- ELOVL4 (ELOVL fatty acid elongase 4)
- TMEM109 (transmembrane protein 109)
- SLF2 (SMC5/6 complex localization factor 2)
- CCNT1 (cyclin T1)
- OCLN (occludin)
- KLF12 (KLF transcription factor 12)
- EPHA7 (EPH receptor A7)
- UBE2E1 (ubiquitin conjugating enzyme E2 E1)
- IGF2BP1 (insulin like growth factor 2 mRNA binding protein 1)
- E2F2 (E2F transcription factor 2)
- INTS5 (integrator complex subunit 5)
- HSPA8 (heat shock protein family A (Hsp70) member 8)
- EMD (emerin)
- ARL5B (ARF like GTPase 5B)
- DCUN1D5 (defective in cullin neddylation 1 domain containing 5)
- SOCS4 (suppressor of cytokine signaling 4)
- DYRK1A (dual specificity tyrosine phosphorylation regulated kinase 1A)
- KHSRP (KH-type splicing regulatory protein)
- FGF2 (fibroblast growth factor 2)
- PRRT3 (proline rich transmembrane protein 3)
- EPC2 (enhancer of polycomb 2)
- ZNF24 (zinc finger protein 24)
- UBR3 (ubiquitin protein ligase E3 component n-recognin 3)
- SCML1 (Scm polycomb group protein like 1)
- RBM3 (RNA binding motif protein 3)
- MARCHF7 (membrane associated ring-CH-type finger 7)
- LCT (lactase)
- HIF1A (hypoxia inducible factor 1 subunit alpha)
- PDCD2 (programmed cell death 2)
- CD164 (CD164 molecule)
- RACGAP1 (Rac GTPase activating protein 1)
